Gene list: Congenital progressive bone marrow failure-B-cell immunodeficiency-skeletal dysplasia syndrome ORPHA:508542
Species: Homo sapiens
Database: Enrichr library Orphanet Augmented 2021
Set type: genes associated with a disease
Resource: http://www.orphadata.org/

Genes (101):
- ATAD2B (ATPase family AAA domain containing 2B)
- BCLAF1 (BCL2 associated transcription factor 1)
- BDP1 (BDP1 general transcription factor IIIB subunit)
- BIRC6 (baculoviral IAP repeat containing 6)
- BLTP1 (bridge-like lipid transfer protein family member 1)
- BMS1P1 (BMS1 pseudogene 1)
- BOD1L1 (biorientation of chromosomes in cell division 1 like 1)
- BPTF (bromodomain PHD finger transcription factor)
- BRAF (B-Raf proto-oncogene, serine/threonine kinase)
- BRWD1 (bromodomain and WD repeat domain containing 1)
- BRWD3 (bromodomain and WD repeat domain containing 3)
- BTAF1 (B-TFIID TATA-box binding protein associated factor 1)
- CCDC14 (coiled-coil domain containing 14)
- CCNT2 (cyclin T2)
- CEP192 (centrosomal protein 192)
- CEP350 (centrosomal protein 350)
- CEP95 (centrosomal protein 95)
- CHD1 (chromodomain helicase DNA binding protein 1)
- CHD2 (chromodomain helicase DNA binding protein 2)
- DDX17 (DEAD-box helicase 17)
- DMTF1 (cyclin D binding myb like transcription factor 1)
- DMXL1 (Dmx like 1)
- FNBP4 (formin binding protein 4)
- GPATCH2L (G-patch domain containing 2 like)
- HELZ (helicase with zinc finger)
- INO80D (INO80 complex subunit D)
- JMJD1C (jumonji domain containing 1C)
- MBTD1 (mbt domain containing 1)
- MDN1 (midasin AAA ATPase 1)
- MKLN1 (muskelin 1)
- MLLT10 (MLLT10 histone lysine methyltransferase DOT1L cofactor)
- MON2 (MON2 regulator of endosome-to-Golgi trafficking)
- MYSM1 (Myb like, SWIRM and MPN domains 1)
- NAA16 (N-alpha-acetyltransferase 16, NatA auxiliary subunit)
- NIPBL (NIPBL cohesin loading factor)
- NKTR (natural killer cell triggering receptor)
- NR2C2 (nuclear receptor subfamily 2 group C member 2)
- NUFIP2 (nuclear FMR1 interacting protein 2)
- OGT (O-linked N-acetylglucosamine (GlcNAc) transferase)
- OTUD4 (OTU deubiquitinase 4)
- PARGP1 (PARG pseudogene 1)
- PAXBP1 (PAX3 and PAX7 binding protein 1)
- PCF11 (PCF11 cleavage and polyadenylation factor subunit)
- PEX1 (peroxisomal biogenesis factor 1)
- PHF3 (PHD finger protein 3)
- PHIP (PHIP subunit of CUL4-Ring ligase complex)
- PIKFYVE (phosphoinositide kinase, FYVE-type zinc finger containing)
- PNISR (PNN interacting serine and arginine rich protein)
- PPIP5K2 (diphosphoinositol pentakisphosphate kinase 2)
- PRP4K (pre-mRNA processing factor kinase PRP4K)
- PRPF39 (pre-mRNA processing factor 39)
- PRR14L (proline rich 14 like)
- PRRC2C (proline rich coiled-coil 2C)
- PTAR1 (protein prenyltransferase alpha subunit repeat containing 1)
- RANBP2 (RAN binding protein 2)
- RBM25 (RNA binding motif protein 25)
- RBM26 (RNA binding motif protein 26)
- RBM39 (RNA binding motif protein 39)
- REV1 (REV1 DNA directed polymerase)
- RICTOR (RPTOR independent companion of MTOR complex 2)
- RIF1 (replication timing regulatory factor 1)
- RLF (RLF zinc finger)
- RNPC3 (RNA binding region (RNP1, RRM) containing 3)
- SCAF11 (SR-related CTD associated factor 11)
- SCAF8 (SR-related CTD associated factor 8)
- SENP6 (SUMO specific peptidase 6)
- SETD2 (SET domain containing 2, histone lysine methyltransferase)
- SF3B1 (splicing factor 3b subunit 1)
- SHPRH (SNF2 histone linker PHD RING helicase)
- SMC5 (structural maintenance of chromosomes 5)
- SMG1 (SMG1 nonsense mediated mRNA decay associated PI3K related kinase)
- SON (SON DNA and RNA binding protein)
- SREK1 (splicing regulatory glutamic acid and lysine rich protein 1)
- SRSF11 (serine and arginine rich splicing factor 11)
- TAF1 (TATA-box binding protein associated factor 1)
- TMEM161B (transmembrane protein 161B)
- TPP2 (tripeptidyl peptidase 2)
- TPR (translocated promoter region, nuclear basket protein)
- TRIM33 (tripartite motif containing 33)
- TRPM7 (transient receptor potential cation channel subfamily M member 7)
- TTC14 (tetratricopeptide repeat domain 14)
- TTC21B (tetratricopeptide repeat domain 21B)
- U2SURP (U2 snRNP associated SURP domain containing)
- UBN2 (ubinuclein 2)
- UBR5 (ubiquitin protein ligase E3 component n-recognin 5)
- USP24 (ubiquitin specific peptidase 24)
- USP34 (ubiquitin specific peptidase 34)
- USP45 (ubiquitin specific peptidase 45)
- VPS13A (vacuolar protein sorting 13 homolog A)
- YTHDC2 (YTH N6-methyladenosine RNA binding protein C2)
- ZC3H11A (zinc finger CCCH-type containing 11A)
- ZDHHC17 (zDHHC palmitoyltransferase 17)
- ZFC3H1 (zinc finger C3H1-type containing)
- ZKSCAN8 (zinc finger with KRAB and SCAN domains 8)
- ZMYM2 (zinc finger MYM-type containing 2)
- ZNF292 (zinc finger protein 292)
- ZNF451 (zinc finger protein 451)
- ZNF518A (zinc finger protein 518A)
- ZNF638 (zinc finger protein 638)
- ZNF721 (zinc finger protein 721)
- ZRANB2 (zinc finger RANBP2-type containing 2)
